# congenital muscular dystrophy due to integrin alpha-7 deficiency

Organism: Homo sapiens
Source: Rat Genome Database disease ontology annotations
Evidence codes: EXP inferred from experiment; IAGP association of genotype and phenotype; ISO sequence orthology; ISS sequence or structural similarity

A congenital muscular dystrophy characterized by autosomal recessive inheritance that has material basis in compound heterozygous mutation in the ITGA7 gene on chromosome 12q13.

Genes annotated directly (2):
- CRPPA (CDP-L-ribitol pyrophosphorylase A): IAGP from ClinVar PMID:25741868
- ITGA7 (integrin subunit alpha 7): EXP from CTD; IAGP from ClinVar; IAGP from OMIM; 11 more

Identifier: DOID:0110639
Synonyms: congenital muscular dystrophy due to ITGA7 deficiency; congenital muscular dystrophy, ITGA7-related; congenital muscular dystrophy with integrin alpha-7 deficiency; congenital muscular dystrophy with ITGA7 deficiency; congenital myopathy due to Integrin Alpha-7 deficiency
Parent terms: is a congenital muscular dystrophy; is a autosomal recessive disease
